Organism: Mus musculus
Source: DoRothEA, low-confidence levels D and E
Confidence scale: A (highest, curated) to E (lowest, predicted from motifs or co-expression)

Confidence E, positive mode of regulation (1248):
2900026A02Rik, 4930579F01Rik, 5730409E04Rik, A4galt, Abcc4, Abcf2, Abhd18, Abi3, Abl2, Abtb1, Acad9, Acadm, Acbd5, Acd, Ackr1, Acox3, Acsl5, Actn1, Ada, Adam12, Adam18, Adam28, Adamts12, Adamts14, Adamts3,
Adamts4, Adamts9, Adcy3, Adcy5, Adgre5, Adgrg1, Adgrg3, Adh4, Adipoq, Aebp1, Aen, Afdn, Agpat4, Ahcyl1, Ahi1, Ak4, Akap4, Alb, Aldh1a3, Aldh1b1, Aldh7a1, Alpk1, Als2, Angpt2, Angptl2,
Angptl4, Angptl7, Ank3, Ankrd6, Ano2, Anxa1, Anxa10, Aopep, Apol10a, Apol10b, Apol11a, Apol11b, Apol6, Apol9a, Apol9b, Aptx, Aqp3, Arap3, Arfgef1, Arfrp1, Arg2, Arhgap15, Arhgap17, Arhgap29, Arhgap4,
Arhgap9, Arhgdia, Arhgef15, Arhgef17, Arhgef3, Arid5a, Arih1, Arl6ip5, Arpc1b, Art3, Artn, Asgr1, Asrgl1, Atg5, Atp11c, Atp1a4, Atp8b4, Atp9b, Axdnd1, B3gat3, B4galt5, Bace2, Bach2, Batf, Baz1a,
Bbs9, BC003965, BC048403, BC049352, BC053393, BC055324, Bcar1, Bckdk, Bcl2a1a, Bcl2a1b, Bcl2a1c, Bcl2a1d, Bcl3, Bcl6, Bclaf1, Bdh1, Best1, Bicd1, Bicral, Bid, Birc2, Blk, Bmal2, Bmp1, Bmp5,
Bst2, Btbd19, Btbd8, Bub3, Bysl, C1rl, Ca13, Calca, Calhm4, Capn15, Card19, Carhsp1, Casp1, Castor1, Cbarp, Cbln2, Ccdc124, Ccdc136, Ccdc14, Ccdc169, Ccdc71l, Ccdc86, Ccdc88b, Ccl11, Ccl12,
Ccl19, Ccl2, Ccl3, Ccl4, Ccl8, Ccm2, Ccnb1ip1, Ccni, Ccr1, Ccr1l1, Ccr7, Cd1d1, Cd1d2, Cd209a, Cd209b, Cd209c, Cd209d, Cd209e, Cd22, Cd274, Cd300e, Cd302, Cd37, Cd40, Cd44,
Cd7, Cd74, Cd93, Cdan1, Cdc37, Cdc42ep1, Cdc42ep5, Cdc42se1, Cdc7, Cdh2, Cdip1, Cdk2, Cdk5rap2, Cdkn2b, Cdkn2c, Cdkn3, Ceacam1, Ceacam10, Ceacam15, Ceacam2, Ceacam9, Celf6, Cemip2, Cenpc1, Cep126,
Cep128, Cep15, Cep192, Cep350, Cep57, Cfap210, Cfap96, Cfb, Cfl2, Cgas, Ch25h, Chd7, Chek2, Chga, Chgb, Chi3l1, Chic2, Chmp1b, Chmp3, Chn2, Chrdl2, Chrm2, Chrm4, Chrna4, Chst1,
Chsy1, Ciart, Cilp2, Cimap1b, Clcn3, Clec1a, Clec4g, Clic5, Clptm1l, Clstn3, Cltb, Cmip, Cmss1, Cmtm7, Cmtr1, Cndp2, Cnn3, Cnpy1, Cntnap1, Cntrob, Col18a1, Colgalt1, Cotl1, Cox11, Cox7b,
Cpa5, Cpeb4, Cplane2, Cplx1, Cpne5, Cpne8, Crh, Crip2, Crtam, Csf1, Csf2rb, Csf2rb2, Csf3, Csf3r, Csmd3, Cspg5, Cst7, Ctc1, Ctnna1, Ctnnd2, Ctsc, Ctu2, Cul4b, Cxxc1, Cybc1,
Cylc1, Cyp19a1, Cyp8b1, Cyth1, Cyth4, Dab2, Dab2ip, Dact1, Dact3, Dbn1, Dbndd2, Dbt, Dcaf8, Dcaf8l, Ddah2, Ddhd1, Ddx10, Ddx39a, Ddx5, Degs2, Dennd1a, Dennd4b, Dglucy, Diaph3, Disc1,
Dlc1, Dlec1, Dlg4, Dmd, Dnaaf4, Dnah17, Dnajb4, Dnajc16, Dnajc27, Dnajc6, Doc2b, Dock8, Dock9, Dok1, Dok5, Dph3, Dpp10, Dpp8, Dpysl2, Dqx1, Dram1, Dse, Dsg1a, Dsg1b, Dsg1c,
Dtx3l, Dusp1, Dusp22, Dusp6, Dusp8, Duxbl1, Dynlt3, Dynlt5, E2f3, E2f4, Ebag9, Ecscr, Edem2, Eef2, Eeig1, Efhd2, Ehbp1l1, Eif4a1, Eml3, Emp3, Eng, Enpp2, Entr1, Eny2, Erfe,
Erg, Ergic1, Eri1, Esr1, Esyt2, Ethe1, Etl4, Ets1, Ets2, Etv1, Etv6, Eva1b, Exosc9, Fads3, Fam110d, Fam117a, Fam174a, Fam193a, Fam193b, Fam20a, Fam20c, Fam219a, Fam76b, Fam89a, Fat1,
Fat4, Fbxo41, Fbxo5, Fcer1a, Fcgr1, Fcgr2b, Fcgr3, Fcgr4, Fcho1, Fermt3, Fes, Fgd2, Fgf18, Fgf7, Fgf9, Fgr, Fhip2b, Fhod1, Fjx1, Fkbp10, Fkbp11, Fkbp1a, Fli1, Flot1, Flot2,
Fmn1, Fmnl1, Fmr1nb, Fndc4, Fosl1, Fpr-rs3, Fpr-rs4, Fpr-rs6, Fpr-rs7, Frmd8, Fryl, Fscn1, Fstl3, Ftsj1, Gbp2, Gbp2b, Gch1, Gckr, Gda, Gdi1, Gdpd5, Gem, Gfpt2, Gja6, Glb1l,
Glis3, Glrx, Gmfg, Gna14, Gna15, Gnao1, Gnb4, Gnb5, Gnl1, Gnl3, Golgb1, Golph3, Gpd1l, Gpr162, Gpr176, Gpr3, Gpr4, Gpr65, Gpr68, Gpr85, Gpsm3, Gramd1a, Gramd1c, Grem1, Gsdmd,
Gstk1, Gtf2f1, Gtf2h1, Gypc, H2-Q5, H2-T13, Hapln3, Haus2, Haus5, Haus7, Havcr1, Hcfc1, Hck, Hdac4, Hdac7, Hdc, Heatr5a, Helb, Hgf, Hic1, Hif1a, Hilpda, Hipk1, Hivep3, Hlf,
Hmgcs1, Hnrnpab, Hnrnpf, Hnrnpm, Hps5, Hrh1, Hrh2, Htr3b, Icam1, Icam5, Idi1, Ier5, Ier5l, Ifi208, Ifi213, Ifi214, Ifitm1, Ifitm2, Ifitm3, Ifitm6, Ifitm7, Ifnar2, Ifngr2, Ift122, Igfbp4,
Ikbip, Ikzf1, Ikzf2, Il10ra, Il12rb1, Il15, Il15ra, Il18bp, Il18rap, Il1r1, Il1rl1, Il23a, Il24, Il33, Il4i1, Il4ra, Il6, Impdh1, Inafm1, Inhbb, Insyn2a, Ipo4, Ipo5, Irak3, Irf1,
Irf2bpl, Irf7, Isg20, Itga5, Itgax, Itgb1, Itprid2, Itsn1, Ivns1abp, Jak3, Jakmip3, Kalrn, Kazn, Kcnh1, Kcnh7, Kcnj15, Kcnj16, Kcnk15, Kcnn4, Kctd10, Kidins220, Kif26b, Kif5c, Kif7, Kit,
Klc1, Klf16, Klhl24, Klhl6, Kpna1, Krt24, Krtap11-1, Lair1, Lap3, Laptm4b, Ldha, Ldhb, Ldlrad3, Lemd1, Letm2, Lgals8, Lgals9, Lif, Lilra5, Lilra6, Limd2, Lipg, Litaf, Lmcd1, Lmnb1,
Lmnb2, Loxl2, Loxl3, Lpcat1, Lrba, Lrrc32, Lrrc75a, Lrrtm2, Lrrtm3, Ltbp1, Ltbr, Ltn1, Ly96, Lyar, Lypd5, Lyrm2, Lyzl6, Lzts1, Lzts2, Macrod2, Mad2l2, Maff, Maged1, Magohb, Mak16,
Map3k13, Map3k6, Map3k8, Map7d1, Mapk11, Mapk12, Mapkapk5, Marchf1, Marchf3, Mars1, Mbp, Mc1r, Mcam, Mcoln3, Mctp1, Mcub, Mdfi, Med23, Medag, Meox2, Methig1, Metrnl, Mettl1, Mettl4, Mettl9,
Mfhas1, Mgme1, Mical3, Micall2, Mid1, Miip, Mitf, Mkrn1, Mkrn2os, Mlf1, Mlkl, Mlxip, Mmgt1, Mmp19, Mmut, Moxd1, Msc, Mterf2, Mthfd1l, Mthfd2, Muc16, Mvk, Mvp, Myd88, Myl6,
Myo1g, Myo3b, Myo7a, Myo9b, Myt1, Naa10, Naa50, Nabp1, Nampt, Nars2, Nasp, Nat9, Nav1, Ncbp1, Nceh1, Ncf4, Ncoa5, Ncoa7, Ndc80, Nek6, Net1, Neto2, Nf1, Nfe2, Nfib,
Nfkb2, Nfkbie, Nfkbiz, Nhs, Nkd2, Nkrf, Nlgn2, Nlrc5, Nlrp9a, Nlrp9b, Nlrp9c, Nmnat3, Nnmt, Nod1, Nop56, Nop58, Nos3, Nox4, Npepps, Npr3, Nps, Nr1d1, Nrg4, Nrip1, Nrp1,
Nsd3, Ntmt1, Nubpl, Nucb1, Nudcd1, Nudt18, Nup42, Nutf2, Nutf2-ps1, Nxf3, Nxpe2, Nxt1, Odad2, Ogfrl1, Ogg1, Or1b1, Or1j1, Or2f1, Or2f1b, Or2f2, Or2t6, Or52r1, Or52r1b, Or52r1c, Or5l13,
Or5l14, Or5m9, Or5m9b, Or6f1, Or8b8, Orai2, Osbpl1a, Oscar, Osm, Osmr, Otc, Otx2, Oxnad1, Oxr1, P2ry6, P3h1, Pak1, Pak1ip1, Pan3, Parp2, Parp9, Parva, Parvg, Pcdhb15, Pced1a,
Pcsk1, Pcyox1, Pdcd5, Pde11a, Pde4b, Pdlim3, Pdlim4, Pea15a, Pef1, Pepd, Pfdn6, Pfkp, Pgghg, Pglyrp3, Pgm1, Pgm2l1, Pgs1, Phf8, Phip, Phlpp1, Phyh, Piezo1, Pik3cg, Pim1, Pin1,
Pin1rt1, Pinx1, Pip4k2a, Pira2, Pirb, Pisd, Pitpnb, Pitpnm1, Pitpnm2, Pkd2, Plac9, Plau, Plaur, Plcb4, Plcl2, Plekha4, Plekhg1, Plekhg2, Plekho1, Plekho2, Plk3, Plod3, Plscr1, Plscr1l1, Plscr2,
Pml, Pnma3, Pnp, Pnp2, Pnrc1, Poldip3, Pole4, Polr2h, Polr3d, Pomp, Pop5, Postn, Pou2af3, Ppard, Ppfia2, Ppip5k2, Ppm1a, Ppp1r15a, Ppp1r18, Ppp2r1b, Ppp2r2d, Pprc1, Prc1, Prdm10, Prex2,
Prkag2, Prkch, Prkn, Prmt2ip, Procr, Prr27, Prr3, Prrg4, Prrx2, Prss1, Prss2, Prss3, Psmb8, Psmd3, Ptgir, Ptma, Ptpn2, Ptpre, Ptprj, Ptprr, Ptprs, Ptx3, Pum3, Pus1, Pvr,
Pxdc1, Pxdn, Pxmp4, Qsox2, R3hdm4, Rab11b, Rab12, Rab13, Rab15, Rab25, Rab27a, Rab3c, Rab3il1, Rab5b, Rad23a, Ralgds, Ramp3, Ranbp6, Rara, Rasa3, Rassf1, Rbks, Rc3h2, Rcan1, Rcc2,
Rcn1, Rcn3, Rela, Relb, Relt, Rfc1, Rftn1, Rfx1, Rgl1, Rgs16, Rhebl1, Rhoc, Rhoj, Riiad1, Rin1, Rnd1, Rnf111, Rnf141, Rnf148, Rnf166, Rnf182, Rnf20, Rnf24, Rnf44, Rnf6,
Rp9, Rpap3, Rpl24, Rpl4, Rpp14, Rps14, Rps6ka6, Rpusd3, Rrbp1, Rrp1, Rrp12, Rtkn2, Rubcnl, Runx1, S100a10, S100a11, S100a14, S100a3, S1pr2, Samd3, Samd4, Samsn1, Sars1, Sat1, Sbno1,
Sbno2, Scarf1, Scarf2, Scn8a, Sco2, Secisbp2, Sectm1a, Sectm1b, Selp, Sema6b, Serpina7, Serpinb9, Serpinb9b, Serpinb9c, Serpinb9d, Serpinb9e, Serpinb9f, Serpinb9g, Serpinb9h, Serpine1, Serpine2, Serpinh1, Sertm1, Sgcz, Sgsm2,
Sh2b2, Sh2d2a, Sh3bgrl2, Sh3rf1, Sh3tc1, Shc1, Shfl, Shisa5, Shroom4, Siglecg, Simc1, Sirpa, Sirpb1a, Sirpb1b, Sirpb1c, Sirt1, Slamf1, Slc11a1, Slc12a1, Slc12a6, Slc12a7, Slc15a3, Slc16a3, Slc17a4, Slc17a9,
Slc19a3, Slc20a1, Slc22a6, Slc25a19, Slc25a22, Slc25a25, Slc25a28, Slc25a37, Slc2a6, Slc30a5, Slc35f5, Slc38a9, Slc39a1, Slc39a8, Slc43a3, Slc4a7, Slc4a8, Slc50a1, Slc5a6, Slc9b2, Smap2, Smarcd3, Smpdl3b, Snai1, Snd1,
Snx11, Snx5, Socs3, Sohlh2, Sorcs3, Sox30, Sox7, Spag4, Spag9, Spart, Spata45, Spdya, Sphk1, Spidr, Spns2, Spocd1, Spopfm1, Spopfm2, Spopfm3, Spred1, Spred2, Spred3, Spry1, Spry4, Srgn,
Srm, Srpx, Srsf12, Ssbp4, Ssh1, Ssu2, Stab1, Stat3, Stc1, Steap1, Steap2, Steap4, Stim1, Sting1, Stk16, Stk38, Stk38l, Stmn1, Stmn3, Stom, Stx11, Stx12, Stx4a, Sub1, Sulf2,
Sult2b1, Sycp2, Syn1, Syngr1, Synpo, Sytl3, Tab1, Tab2, Tacc2, Tacstd2, Tagln2, Tap2, Tas2r118, Tbc1d25, Tbc1d30, Tbc1d32, Tcaim, Tcea2, Tcirg1, Tdpoz1, Tdpoz2, Tdpoz3, Tdpoz4, Tdpoz5, Tdpoz6,
Tdpoz7, Tdpoz8, Tdpoz9, Tead1, Tead2, Tead4, Tenm2, Tent5d, Tfdp2, Tfeb, Tgfb1, Tgfb3, Tgfbi, Tgif1, Tgm2, Thada, Thbd, Thbs1, Thbs2, Thoc6, Timd2, Timp1, Tinagl1, Tiprl, Tktl2,
Tlk1, Tll1, Tm4sf1, Tm9sf4, Tmem132a, Tmem132b, Tmem150b, Tmem158, Tmem165, Tmem176a, Tmem176b, Tmem237, Tmem245, Tmem255b, Tmem267, Tmem39a, Tmem44, Tmem59l, Tmem9, Tmsb10, Tmt1a, Tmt1a2, Tmt1a3, Tnc, Tnf,
Tnfaip1, Tnfaip2, Tnfaip3, Tnfaip6, Tnfaip8l1, Tnfrsf1a, Tnfrsf1b, Tnfrsf4, Tnfsf12, Tnfsf14, Tnfsfm13, Tnip2, Tnpo3, Tob1, Tomm40l, Tpm4, Trabd2b, Trappc1, Trdmt1, Trib2, Trim16, Trim2, Trim23, Trim47, Triml2,
Trip6, Triqk, Trmt1, Trmt6, Trnt1, Trpm1, Trpm7, Trpv2, Try10, Try4, Try5, Tshz3, Tspan18, Tsr1, Ttc16, Ttc17, Ttn, Ttyh3, Tubb2a, Tubb6, Tubgcp2, Txlna, Txnl1, Tymp, Uba6,
Ubash3b, Ube2d1, Ube2g2, Ube2h, Ube2s, Ube4b, Ubl7, Ubn1, Ubqln3, Ubr3, Ugcg, Ugt1a10, Ugt1a8, Ugt1a9, Ulbp1, Umodl1, Umps, Upk1a, Upp1, Ushbp1, Usp32, Usp33, Usp50, Usp9x, Utp6,
Vamp5, Vasp, Vav2, Vcam1, Vcan, Vmp1, Vps13d, Vps16, Vps37b, Wars1, Wdr19, Wdr46, Wdr82, Whr1, Wtap, Wwc2, Ybx3, Ythdc2, Ywhah, Zbtb20, Zbtb26, Zbtb37, Zbtb43, Zc2hc1b, Zc3h11a,
Zc3h4, Zdhhc14, Zfand2b, Zfp251, Zfp383, Zfp385a, Zfp426, Zfp523, Zfp560, Zfp593, Zfp839, Zfy1, Zfy2, Zfyve27, Zmat1, Zmiz2, Zmynd11, Zmynd8, Zng1, Zp2, Zpbp2, Zranb2, Zscan22

Transcription factor: Batf3 (basic leucine zipper transcription factor, ATF-like 3)
